Organism: Mus musculus
Source: miEAA, miRPathDB GO Biological process mature

microRNAs (3):
- mmu-miR-1a-3p
- mmu-miR-222-3p
- mmu-miR-206-3p

microRNA set: regulation of centriole replication
